microRNA set: PTPLAD1
Species: Homo sapiens
Database: miEAA, NPInter mature

microRNAs (147):
- hsa-miR-1-3p
- hsa-miR-100-5p
- hsa-miR-106a-3p
- hsa-miR-1202
- hsa-miR-1208
- hsa-miR-1237-3p
- hsa-miR-1252-5p
- hsa-miR-125a-3p
- hsa-miR-125b-2-3p
- hsa-miR-1260a
- hsa-miR-1260b
- hsa-miR-1271-5p
- hsa-miR-1276
- hsa-miR-1278
- hsa-miR-136-3p
- hsa-miR-140-3p
- hsa-miR-142-3p
- hsa-miR-144-3p
- hsa-miR-147a
- hsa-miR-181a-2-3p
- hsa-miR-186-3p
- hsa-miR-18a-3p
- hsa-miR-18b-5p
- hsa-miR-1911-3p
- hsa-miR-19a-3p
- hsa-miR-19b-1-5p
- hsa-miR-19b-2-5p
- hsa-miR-204-5p
- hsa-miR-206
- hsa-miR-20a-3p
- hsa-miR-211-5p
- hsa-miR-2113
- hsa-miR-2115-3p
- hsa-miR-217-5p
- hsa-miR-222-3p
- hsa-miR-223-3p
- hsa-miR-24-1-5p
- hsa-miR-24-2-5p
- hsa-miR-25-3p
- hsa-miR-26b-3p
- hsa-miR-297
- hsa-miR-299-3p
- hsa-miR-29a-3p
- hsa-miR-29b-1-5p
- hsa-miR-29b-2-5p
- hsa-miR-29c-3p
- hsa-miR-302c-3p
- hsa-miR-302f
- hsa-miR-30a-3p
- hsa-miR-30b-3p
- hsa-miR-30c-1-3p
- hsa-miR-30d-3p
- hsa-miR-30e-3p
- hsa-miR-3125
- hsa-miR-3126-3p
- hsa-miR-3133
- hsa-miR-3155a
- hsa-miR-3157-5p
- hsa-miR-3182
- hsa-miR-3186-3p
- hsa-miR-3189-3p
- hsa-miR-3197
- hsa-miR-32-3p
- hsa-miR-326
- hsa-miR-330-3p
- hsa-miR-338-3p
- hsa-miR-33a-3p
- hsa-miR-340-5p
- hsa-miR-345-5p
- hsa-miR-34a-3p
- hsa-miR-361-3p
- hsa-miR-363-3p
- hsa-miR-367-3p
- hsa-miR-376a-3p
- hsa-miR-376b-3p
- hsa-miR-380-3p
- hsa-miR-382-5p
- hsa-miR-383-5p
- hsa-miR-409-3p
- hsa-miR-4273
- hsa-miR-4276
- hsa-miR-4277
- hsa-miR-4282
- hsa-miR-4307
- hsa-miR-4311
- hsa-miR-4315
- hsa-miR-4317
- hsa-miR-4325
- hsa-miR-449b-3p
- hsa-miR-452-3p
- hsa-miR-4735-5p
- hsa-miR-483-3p
- hsa-miR-484
- hsa-miR-486-3p
- hsa-miR-491-3p
- hsa-miR-493-5p
- hsa-miR-497-3p
- hsa-miR-499a-3p
- hsa-miR-501-3p
- hsa-miR-502-3p
- hsa-miR-507
- hsa-miR-508-3p
- hsa-miR-513a-3p
- hsa-miR-513b-5p
- hsa-miR-515-3p
- hsa-miR-520d-3p
- hsa-miR-524-3p
- hsa-miR-525-3p
- hsa-miR-532-3p
- hsa-miR-541-3p
- hsa-miR-544a
- hsa-miR-545-3p
- hsa-miR-548d-3p
- hsa-miR-548m
- hsa-miR-548s
- hsa-miR-548u
- hsa-miR-552-3p
- hsa-miR-557
- hsa-miR-5590-3p
- hsa-miR-563
- hsa-miR-570-3p
- hsa-miR-582-3p
- hsa-miR-586
- hsa-miR-588
- hsa-miR-589-3p
- hsa-miR-592
- hsa-miR-593-3p
- hsa-miR-597-5p
- hsa-miR-600
- hsa-miR-613
- hsa-miR-615-3p
- hsa-miR-624-3p
- hsa-miR-627-5p
- hsa-miR-635
- hsa-miR-642a-5p
- hsa-miR-665
- hsa-miR-7-1-3p
- hsa-miR-7-2-3p
- hsa-miR-760
- hsa-miR-761
- hsa-miR-767-3p
- hsa-miR-890
- hsa-miR-891a-5p
- hsa-miR-92a-1-5p
- hsa-miR-92b-3p
- hsa-miR-936
- hsa-miR-96-3p
